# Lymphoma_Compagno09_genes

Organism: Homo sapiens
Source: GeneSigDB
Tissue: Lymphoma
Study organism: Human
Platform: affy_U133Plus2
Source paper: PMID 19412164, TableS21

Table S2. List of NF-kB related genes analyzed

Genes (31):
BCL10, BIRC2, BIRC3, CARD11, CD40, CHUK, CSNK1A1, CYLD, IKBKB, IKBKG, MALT1, MAP3K14, MAP3K7, NFKB1, NFKBIA, NFKBIB, PRKCB, REL, RIPK1, TAB2, TAB3, TNFAIP3, TNFRSF11A, TNFRSF13C, TNFSF13B,
TRAF1, TRAF2, TRAF3, TRAF4, TRAF5, TRAF6
